Gene list: hsa-miR-4493
Species: Homo sapiens
Database: Harmonizome dataset TargetScan Predicted Conserved microRNA Targets
Link: http://www.targetscan.org/cgi-bin/targetscan/vert_70/targetscan.cgi?mirg=hsa-miR-4493
Set type: microRNA
Association: target gene-microRNA associations predicted using conserved miRNA seed sequences
Measurement: association by computational motif search

Genes (262):
MMP20, EPHA7, NR6A1, RAP2C, ACSL1, TMEM108, AMMECR1L, GOLPH3L, RAB7A, PRKAA1, KDM5A, PRND, CDC25A, PARP6, ELF4, SHPRH, HAX1, MRRF, PSKH1, CDC14B, HEXIM1, TGFA, DUSP18, UBE2G1, EPB41L1,
PGRMC2, FOXL2, NR2E1, OST4, DUSP28, BDH1, ERCC4, APOLD1, GPX2, PLEK, CDK2AP2, COL23A1, RAB9B, ATXN3, OTULIN, RPP14, IRF5, BRWD3, DDX5, C14orf93, PLPP3, IGF2BP2, ZNF24, SURF4, LDLRAD2,
TNPO3, BCL6B, NREP, NDFIP1, TENM4, DHX40, ADCY5, NPAS2, FBXO42, CDC23, BZW1, FAM32A, LRP5L, VMA22, RSBN1, ZNF747, STX3, FBXO10, TTC28, TAF4, EPB41, RASD2, MTMR12, ADAMTS4, CHD1,
RALGAPB, NHEJ1, JCAD, NAV1, WDR82, FCSK, FBXO45, FLT3, DAG1, MRTFB, DTNA, CHERP, ENTREP3, NOS1AP, CFL1, PGAP2, KPNA6, OPA3, PGAP1, ABHD17B, ATP7A, NAA15, PIP4K2C, MACROD2, FADS1,
H3-3B, MED14, SHROOM3, ZNF275, NCAM1, SRCAP, TIA1, RBM14, SLC5A3, CDK19, ASIC1, ZNF286A, ZNF286B, CPNE8, GALNT7, RPH3AL, C20orf203, GRID1, SEMA7A, LNPK, LMO4, FAM120A, NEGR1, NAP1L5, SCLT1,
MAP2K7, TOM1L1, TNPO2, XPO1, OTUD3, FBXL20, LAMC1, SLC12A2, RETREG1, STRBP, SNF8, NSD2, TMEM25, ASF1A, ENAH, DDN, GJB4, ST3GAL2, ACACA, DCUN1D3, RAP2A, PI4K2A, NHSL3, OTUD5, SERTAD2,
SNX4, PIGM, BHLHE41, PRDX6, PPP1R13L, UBE2B, SSH2, ZNF207, SLC6A15, BTBD7, SGPL1, SLCO4C1, SRGAP3, HAP1, USF1, CCM2L, MTCL2, TGFBR1, SDK2, PPP2R2A, KLF12, HADHA, ONECUT2, RNF38, GAB2,
CAP1, ZC3H10, NAP1L3, CTNNBIP1, FAM199X, ABRAXAS2, FRMPD4, ARRDC3, FSTL4, AGPS, PCDH9, UPF3B, PPP2R3A, PIK3C2B, MAP3K11, JAG2, SRL, EPHB4, DSC3, SIK1, PAX6, FGFR1, CHTF8, FAM133A, NAA50,
TNIK, AKAP13, MDGA2, NFATC3, AXIN1, PRP4K, PHF24, WDFY3, GPR153, YOD1, MARK2, TSGA13, EML4, ADCY9, CCNT2, JAKMIP3, ERC1, KDM7A, DRC4, TMEM229B, PODNL1, CADM4, SNPH, LRCH4, TMEM150C,
POGLUT1, SCAI, FBXO41, TBC1D1, KPNA1, CPD, MIGA2, SENP5, ADCYAP1R1, NFASC, PPP1R3D, EFNB3, SMCR8, PLXNA2, NPAS3, UBN2, BICD2, B4GALT5, ASB1, LPP, BAZ2A, AAK1, SIPA1L3, SHISA9, MIDEAS,
MTPAP, RAP2B, AFF1, SSPN, ANKRD52, THRB, ZNF652, CELF2, MED29, CACNA1E, RNF144A, GATAD2B
